Thai symphalangism syndrome
Homo sapiens, Enrichr library Rare Diseases GeneRIF ARCHS4 Predictions

Set type: genes associated with a disease
Resource: https://www.ncbi.nlm.nih.gov/gene/about-generif

Genes (200):
EPHA7, LIX1, COL26A1, HTATSF1P1, ARMCX2, RBPMS, SALL2, LRP6, CA14, CCDC8, RP11-292B8.2, LRRN1, PTPN14, POU5F1, ALDH7A1, SFRP1, ARHGEF10, INPP5F, TMEM98, TYRO3, PLEKHG4B, CBX2, DSG1, FZD2, DMKN,
SP8, NYNRIN, IGF2BP1, SFRP2, CTBP2, ZIC3, ADGRL2, KRT1, IGF2BP2, WFDC5, EFNB2, CAPNS2, AMOTL1, DSC1, FBN3, CERS3, DSP, SLC60A2P1, SOX3, ROR1, GLI3, PRTG, PTK7, DOCK1, EPHB4,
FZD7, COL4A5, BOC, MEGF10, CDON, EFNB1, LRIG1, DLG5, ASAP3, NLGN2, NFATC4, SALL1, TEAD3, SOX12, IGF2BP3, KIRREL1, CACHD1, TEAD2, AIF1L, LIN28A, DSC3, PERP, KPLCE, EFS, COLEC12,
ZNF521, LLGL1, FRAS1, NECTIN1, GREB1L, PARD3, TMEM47, TCF7L1, ZNF532, NXN, IGFBP2, MTA3, PKP1, MFGE8, CRB2, ZNF219, MEX3A, LRIG3, VANGL2, MAGI1, MDK, NEO1, FOXG1, CLCA2, GJA1,
GLI2, SOX2, FBLN1, FZD3, EXTL3, SEMA3F, SALL4, SKIDA1, TMEM132C, HMGA2, ZSCAN10, NOTCH3, TLE1, DENND2B, RCOR2, YAP1, TRIM29, EPHA4, SMARCC1, IGDCC3, IGSF3, CECR2, AUTS2, MPDZ, SLC7A3,
NINL, FERMT2, GAS1, DBN1, IL17RD, HIP1, COL4A6, PTPN13, ADGRA3, MYH10, SERPINB13, FBXL7, SERPINH1, SH3PXD2B, RP11-24B13.2, IGLON5, CDH3, CTD-2062F14.2, FAM124A, SEMA6A, ZIC2, LRP2, AFDN, TSPAN18, COL2A1,
PKDCC, GULP1, VRTN, PODXL, ADAMTS7, PRDM16, TENT5B, ZNF423, SOX21, TENM3, NLGN4X, KRT14, BMPR1A, ZNF618, HES3, RND2, PTGFRN, ENAH, CDH2, FSTL1, ZNF462, PTPRG, MFAP2, COL11A1, SMO,
PXDN, MEST, TPBG, GJC1, FLG2, BCL9, RAX, CNOT12, PTPRS, GPC4, DSG3, HNRNPA1, MID1, CSRP2, ZIC5, FGFR1, TRIM71, WLS, CLDN6, SDK2, FIGNL2, SIX5, FGFR2, SIX3, ZMYM3
